# 17023574-TableS1

Organism: Homo sapiens
Source: Harmonizome dataset GeneSigDB Published Gene Signatures
Set type: PubMedID
Association: gene-PubMedID associations by PubMedID of publication reporting gene signature
Measurement: association by data aggregation

Genes (1734):
AASDHPPT, ABCC1, ABCC10, ABHD17A, ABI2, ABRAXAS2, ACAP2, ACOT13, ACSL5, ACTG1, ACTR3, ACTR6, ACVR1C, ADAM10, ADAM17, ADAM21, ADD1, ADGRL1, ADISSP, ADNP, ADO, ADRM1, AFF4, AFG3L2, AFTPH,
AGFG1, AGL, AGPAT3, AGTPBP1, AHCTF1, AHI1, AHNAK, AHSA2P, AIG1, AIM2, AIP, AIRIM, AK3, AKAP7, AKAP9, ALAS1, ALCAM, ALDH6A1, ALDOA, ALG2, ALKBH5, ALKBH7, AMACR, AMD1, AMMECR1,
ANAPC11, ANAPC16, ANAPC5, ANKEF1, ANKHD1, ANKHD1-EIF4EBP3, ANKRD13C, ANKRD27, ANKRD37, ANKRD44, ANP32A, ANP32B, ANXA2, ANXA7, AP1G1, AP2A2, AP2S1, AP4B1, APC, API5, APLP2, APOBEC3B, APPL2, AQP12A, AREG,
ARFGEF1, ARHGAP1, ARHGAP35, ARHGAP5, ARHGEF2, ARHGEF3, ARHGEF37, ARID1A, ARID4B, ARID5B, ARIH2, ARL2BP, ARL3, ARL5A, ARL6IP1, ARLN, ARMC1, ARMC7, ARMCX3, ARPC5L, ARSG, ASCC3, ASH1L, ASMTL, ASNS,
ASNSD1, ASXL2, ATF6, ATF7IP2, ATG13, ATG2B, ATG4B, ATOSB, ATP11B, ATP13A3, ATP1A1, ATP2A3, ATP5F1C, ATP5F1D, ATP5F1E, ATP5MC2, ATP5ME, ATP5MG, ATP5PD, ATP5PF, ATP5PO, ATP6V0D2, ATP6V0E2, ATP6V1G1, ATP6V1H,
ATP7A, ATP7B, ATP8A1, ATPAF1, ATR, ATXN10, ATXN7, AUP1, AURKAIP1, AVEN, AZI2, BABAM2, BAG1, BAZ2B, BBX, BCL11A, BCL2, BCL2L11, BDP1, BECN1, BICRAL, BID, BIN3, BLTP1, BMI1,
BMP2K, BMP6, BMPR2, BMS1, BMS1P1, BNIP3, BOLA2, BRD10, BRD3, BRD4, BRD8, BRK1, BRMS1L, BSDC1, BST2, BTBD1, BTBD3, BTF3, BTF3L4, BTG1, BTG2, BUB3, BUD31, BZW1, C12orf75,
C15orf61, C19orf53, C1orf74, C1QBP, C1QTNF7, C21orf91, C5orf15, C5orf24, C6orf136, C6orf62, C9orf78, CAAP1, CACNG6, CACYBP, CALM1, CALR, CAMK1D, CAMK1G, CAMLG, CAPN1, CAPN2, CARNMT1, CARS1, CAST, CBX3,
CBX7, CC2D1A, CCDC14, CCDC152, CCDC32, CCHCR1, CCNA2, CCNDBP1, CCNH, CCNI, CCNL1, CCNT1, CCNT2, CCNY, CCSER2, CCT3, CCT4, CCT5, CCT7, CCT8, CD2AP, CD46, CD47, CD53, CD99,
CDC26, CDC27, CDC42SE1, CDC42SE2, CDC6, CDK13, CDK2AP2, CDK5RAP3, CDK8, CDKN1A, CDNF, CDV3, CEACAM1, CEBPB, CELF1, CENPO, CEP120, CEP350, CEP43, CEP44, CERT1, CFAP47, CFAP68, CFL1, CFLAR,
CGGBP1, CHCHD10, CHD1, CHD4, CHEK1, CHERP, CHIC1, CHID1, CHMP2B, CHMP3, CHMP5, CIRBP, CKAP4, CLCN7, CLEC2D, CLIC1, CLK1, CLK4, CLNS1A, CLSTN1, CMTM6, CNBP, CNDP2, CNIH1, CNOT2,
COL1A2, COMMD1, COMMD3, COPB1, COPS6, COPS9, COPZ1, COX17, COX20, COX4I1, COX5A, COX5B, COX6B1, COX6C, COX7A2L, COX7B, COX7C, COX8A, COXFA4, CPEB2, CPEB4, CPNE5, CPOX, CPSF4, CPSF7,
CRAMP1, CRBN, CREBBP, CREBRF, CRIPAK, CSDE1, CSGALNACT2, CSK, CSNK1A1, CSNK1E, CSRNP2, CSRP1, CST3, CSTF3, CTCF, CTNND1, CTPS1, CTR9, CTSS, CUL5, CUTA, CXCR4, CXXC1, CXXC5, CYB561A3,
CYB5R4, CYBA, CYLD, CYREN, CYTIP, DAPL1, DAZAP1, DBF4, DBP, DBR1, DCAF1, DCAF10, DCAF16, DCP2, DCTD, DCTN3, DDB1, DDHD1, DDHD2, DDIT4, DDX17, DDX39A, DDX3Y, DDX42, DDX5,
DEDD2, DEFB105A, DENND10, DENND1C, DENND2C, DENND4C, DFFA, DHFR2, DHRS4L2, DHX15, DHX29, DHX36, DIS3L, DKC1, DLG1, DMAC1, DMAC2, DMTF1, DNAAF4, DNAJC1, DNAJC10, DNAJC13, DNAJC19, DNAJC25, DOCK8,
DOK3, DPAGT1, DPP7, DPP8, DPY30, DR1, DSPP, DST, DTD1, DTX3L, DUSP6, DUT, DYNC1H1, DZIP3, EBNA1BP2, ECHDC1, ECI2, ECPAS, EDF1, EEF1B2P3, EEF1D, EEF2, EFCAB14, EFHC1, EIF1,
EIF1AD, EIF1B, EIF2AK2, EIF3B, EIF3E, EIF3F, EIF3G, EIF3H, EIF3K, EIF3L, EIF4A2, EIF4E2, EIF4EBP2, EIF4G2, EIF5, ELAVL1, ELK3, ELK4, ELOA, ELOB, ELOC, ELOVL5, ELP1, ELP2, EMB,
EMC4, EMC7, EME1, EML4, EMSY, ENTPD1, ENTPD4, ENY2, EP300, EPB41L4A-AS1, EPHB4, EPM2AIP1, EPRS1, EPS15, ERCC6, ERG28, ERLEC1, ERLIN2, ERP29, ETFA, ETFBKMT, ETFRF1, ETV6, EVI2A, EXT1,
EZR, F11R, F7, FAAH2, FADD, FAIM, FAM120A, FAM120AOS, FAM124A, FAM162A, FAM171B, FAM30A, FAM32A, FAM3C, FAU, FBF1, FBL, FBXL20, FBXL4, FBXL7, FBXO11, FBXO9, FBXW11, FBXW2, FBXW7,
FCER1A, FCRL5, FCRLA, FDFT1, FDX1, FH, FIS1, FKBP1A, FKBP2, FKBP5, FLI1, FMC1, FMO4, FNDC3B, FNIP1, FOLR1, FOXN3, FOXO1, FOXO3, FRMD8, FRZB, FUBP3, FUNDC2, FUS, FXR1,
FXYD5, FZD3, FZR1, GABARAPL3, GADD45A, GADD45GIP1, GAK, GALM, GANAB, GAPDH, GAPVD1, GARS1, GART, GAS5, GAS6, GATA2, GDI1, GET1, GFM1, GFOD3P, GGACT, GGTLC1, GHITM, GLCCI1, GLG1,
GLS, GMPS, GNAS, GNB1, GNE, GNL1, GNL2, GNPTAB, GOLGA4, GOLGA7, GOLGA8A, GOLGA8IP, GPANK1, GPBP1, GPBP1L1, GPI, GPR137, GPR160, GPX4, GRHPR, GRK5, GRK6, GRSF1, GSK3B, GSS,
GSTCD, GTF2A2, GTF2I, GTF3C6, GTPBP4, GTPBP8, GUSB, GYG1, H1-10, H1-2, H2AC19, H2AC6, H2AZ1, H2AZ2, H2BC12, H2BC21, H2BC5, H3-3A, HACD2, HACD3, HACL1, HARS1, HCLS1, HDAC6, HDAC9,
HDDC2, HDGF, HDHD2, HEATR5B, HECTD1, HELZ, HERC1, HERC5, HIGD2A, HINT1, HIPK1, HIPK2, HIVEP3, HLA-B, HLA-C, HLA-E, HLA-F, HLA-G, HLA-J, HLTF, HMBS, HMCES, HMG20A, HMGN3, HNRNPA0,
HNRNPA1, HNRNPA2B1, HNRNPA3, HNRNPC, HNRNPD, HNRNPDL, HNRNPH1, HNRNPH3, HNRNPK, HNRNPM, HNRNPR, HNRNPU, HNRNPUL1, HNRNPUL2, HOXC4, HP1BP3, HPF1, HS2ST1, HS6ST1, HSD17B12, HSP90AA1, HSPA14, HSPA9, HSPD1, HTATIP2,
HTRA2, HUWE1, HYI, HYOU1, HYPK, IARS1, IARS2, ICAM3, ICE1, ICE2, ICMT, IDH1, IDH2, IDS, IER2, IER5, IFI16, IFITM1, IFNAR2, IFT80, IGF2R, IGFBP6, IGHMBP2, IGHV3-30, IGHV4-61,
IGLJ3, IGLL3P, IGLV4-3, IK, IKZF1, IL37, IL6ST, ILF3, IMPDH2, INCENP, ING3, INPP5A, INSR, INTS11, INTS13, INTS5, IPO5, IPO7, IRAG2, IRAK1, IREB2, IRF2BPL, IRF3, ISCA1, ITGA6,
ITGB1, ITSN1, ITSN2, JAK3, JKAMP, JMJD8, JMY, JTB, JUNB, JUND, KANK1, KARS1, KAT2B, KAT7, KATNBL1, KBTBD4, KCTD20, KDELR3, KDM2A, KDM3A, KDSR, KIAA0040, KIAA0232, KIAA0586, KIAA1143,
KIAA1191, KICS2, KIF16B, KIF3B, KLF13, KLF2, KLF3, KLF6, KLHL15, KLHL6, KMT2A, KMT2C, KMT2E, KMT5B, KPNA4, KPNB1, KRAS, KTN1, LACTB, LAMA3, LAMC1, LAMP3, LAMTOR1, LAMTOR4, LAMTOR5,
LAPTM4B, LARP1, LARS1, LCOR, LDHA, LDHB, LDLRAD4, LDLRAP1, LGALS8, LIN7C, LITAF, LMAN2, LMBR1L, LMNB2, LNPEP, LPIN1, LRP10, LRPAP1, LRPPRC, LRRC47, LRRC8A, LRRN1, LSM14A, LSM4, LSM7,
LSR, LTA4H, LTAP1, LTBP3, LUC7L3, LYPLA2, LYPLAL1, LYSMD2, MACF1, MAEA, MAF1, MAGEB2, MALAT1, MALSU1, MAML2, MAN2A1, MAN2A2, MAN2C1, MAP2K2, MAP2K4, MAP2K6, MAP3K1, MAP3K2, MAP3K5, MAP4,
MAPK1, MAPKAPK2, MARCHF5, MARCHF6, MARCHF7, MARCKS, MAT2A, MATR3, MBD4, MBNL1, MBNL3, MBTPS1, MCC, MCCC2, MCFD2, MCL1, MCM6, MCTP2, MDC1, MDFIC, MDH2, MDM2, MED1, MED13, MED19,
MED20, MED26, MEF2C, MEF2D, MESD, METTL13, METTL3, METTL5, METTL9, MFAP1, MFAP3, MFAP3L, MFF, MIB1, MICOS10, MICOS13, MIER3, MINDY3, MIOS, MIR1226, MIR1227, MKLN1, MKNK1, MKNK2, MKRN1,
MKS1, MKX, MLKL, MLLT3, MLLT6, MLXIP, MOB3A, MOB4, MORF4L1, MRC2, MREG, MRFAP1, MRM2, MRPL16, MRPL32, MRPL34, MRPL36, MRPL41, MRPL47, MRPL48, MRPL50, MRPS17, MRPS21, MRPS24, MRPS25,
MSI2, MSL3, MTDH, MTERF3, MTERF4, MTHFD1, MTIF3, MTMR1, MTRES1, MTRR, MUC4, MUM1, MVK, MYADM, MYC, MYCBP, MYCBP2, MYL12B, MYL6, MYO1C, MYO1E, MYO6, MYOM2, MYRF, MZT2A,
NAA35, NAA38, NAA50, NACA4P, NACC1, NANS, NAP1L1, NARS1, NBEA, NBEAL1, NBN, NBR1, NBR2, NCAPG, NCBP2, NCOA2, NCOA6, NCOR2, NDFIP1, NDRG1, NDUFA11, NDUFA13, NDUFA2, NDUFA3, NDUFA5,
NDUFA6, NDUFAB1, NDUFAF7, NDUFAF8, NDUFB11, NDUFB2, NDUFB4, NDUFB5, NDUFB6, NDUFB7, NDUFB8, NDUFB9, NDUFS1, NDUFS5, NDUFS7, NDUFS8, NDUFV1, NDUFV2, NEAT1, NEK1, NEK3, NELFB, NEO1, NET1, NETO2,
NEXN, NFE2L1, NGRN, NHLRC3, NHP2, NIPBL, NIT2, NLK, NLN, NMD3, NME1-NME2, NME2, NMRK1, NOD2, NOP14, NOP16, NOP53, NOP58, NOSIP, NPHP3, NR1D2, NR3C1, NRBF2, NRDC, NSA2,
NSD3, NSF, NSL1, NUCKS1, NUDT16, NUDT4, NUP160, NUP205, NUP98, NUS1, NXPE3, OCIAD2, OFD1, OGA, OGFOD1, OGT, OLA1, OPN3, ORMDL1, OSBPL3, OTUB1, OTUD1, OTUD6B, OTUD6B-AS1, OXSM,
P2RY8, P4HA1, PABIR2, PABPC1, PABPC3, PAFAH1B1, PAICS, PAIP1, PAIP2, PALM2AKAP2, PAM, PANK3, PAPOLG, PAPPA2, PARP12, PARP6, PARVB, PAX8, PBRM1, PBXIP1, PCBP2, PCNP, PDE12, PDE3B, PDE4B,
PDE4C, PDK1, PDLIM5, PDP1, PDS5A, PDSS1, PDXDC1, PEA15, PEBP1, PELI1, PEX1, PEX26, PEX5, PFDN5, PFKM, PFN2, PGAP1, PGBD2, PGF, PGGT1B, PGLS, PHB1, PHC3, PHF14, PHF21A,
PHGDH, PI4KAP2, PICALM, PIGC, PIGF, PILRA, PIN4, PIP4K2B, PKD2, PKP4, PLA2G4B, PLAA, PLAG1, PLCL1, PLCL2, PLD3, PLEKHA2, PLEKHF2, PLTP, PM20D2, PMEPA1, PNISR, PNKP, PNN, POC1B,
POLG, POLR1D, POLR2B, POLR2F, POLR2H, POLR2L, POLR3E, POLR3GL, POLR3K, POM121, POMGNT1, PON2, POU2AF1, POU2F2, PPA1, PPA2, PPARA, PPFIA1, PPHLN1, PPIA, PPIG, PPM1B, PPM1K, PPP1CA, PPP1CB,
PPP1CC, PPP1R10, PPP1R12A, PPP1R15B, PPP1R7, PPP2R3C, PPP2R5D, PPP4R3B, PPP6C, PPWD1, PQBP1, PRCP, PRDX2, PRDX3, PRDX5, PRELID3B, PREPL, PRKAR2A, PRKCB, PRKCE, PRKCSH, PRKD2, PRKD3, PRPF40A, PRPF8,
PRRC2C, PSAT1, PSIP1, PSMA1, PSMA4, PSMB1, PSMB10, PSMB4, PSMB5, PSMB6, PSMB7, PSMB9, PSMC5, PSMD13, PSMD14, PSMD2, PSME1, PSME2, PTAR1, PTBP1, PTBP3, PTCH1, PTDSS1, PTEN, PTER,
PTK2B, PTMA, PTP4A3, PTPMT1, PTPN2, PTPN22, PTPRK, PTPRS, PUM1, PUM2, PURA, PURB, PWWP2A, QARS, R3HDM1, RAB11FIP2, RAB12, RAB14, RAB18, RAB1A, RAB27A, RAB28, RAB2A, RAB30, RAB3D,
RAB3GAP2, RAB40B, RAB7A, RABEP1, RABGAP1, RABGGTB, RAD1, RAD51, RAD51C, RAD51D, RAE1, RAF1, RALGPS2, RAN, RANBP6, RANGAP1, RAP2A, RAPGEF6, RASA2, RASGRP1, RBIS, RBKS, RBM15, RBM17, RBM22,
RBM26, RBM33, RBM5, RBM6, RBM8A, RBMS1, RBMX, RBPJ, RBX1, RC3H1, RC3H2, RCN2, RCSD1, RECQL, REEP5, REPIN1, RER1, RETREG3, REX1BD, REXO2, RFC1, RGPD6, RHOB, RHOBTB3, RHOQP2,
RHPN2, RIC8B, RICTOR, RIF1, RIPK3, RIT1, RLIG1, RLIM, RMC1, RMDN3, RMP64, RNASEH2C, RNF10, RNF145, RNF187, RNF20, RNF39, RNF7, RNGTT, RNLS, RNU7-1, RNU7-45P, RO60, RP9P, RPA1,
RPF2, RPL10A, RPL11, RPL13, RPL13A, RPL14, RPL15, RPL18, RPL18A, RPL19, RPL22, RPL24, RPL27, RPL29, RPL30, RPL31, RPL35, RPL35A, RPL36, RPL36AL, RPL37, RPL37A, RPL38, RPL4, RPL5,
RPL7AP6, RPL7L1, RPL8, RPLP1, RPLP2, RPN1, RPS10, RPS12, RPS15, RPS16, RPS17, RPS17P5, RPS19, RPS20, RPS21, RPS25, RPS27A, RPS27L, RPS28, RPS3, RPS6, RPS6KA2, RPS7, RPS9, RPUSD3,
RRAGA, RRBP1, RREB1, RRM1, RRP1B, RSBN1, RSBN1L, RSF1, RSL1D1, RSL24D1, RSRC2, RTF1, RTL6, RTN4, RTRAF, RUBCN, RWDD1, RYBP, S100A11P1, SAE1, SAFB, SAP130, SARAF, SBDS, SCAMP5,
SCAND1, SCARB2, SCFD1, SCFD2, SCYL2, SDR39U1, SEC11A, SEC16A, SEC22A, SEC22C, SEC61A1, SEC61B, SEC62, SECISBP2, SECISBP2L, SEL1L3, SELENOH, SELENOW, SENP6, SEPTIN2, SEPTIN9, SERBP1, SERTAD2, SET, SETD9,
SF3A3, SFN, SGK1, SHC1, SHFL, SHISA5, SHMT2, SHQ1, SIGMAR1, SIK3, SIRT7, SKA2, SKIC8, SLC12A2, SLC16A14, SLC17A9, SLC1A4, SLC1A5, SLC22A14, SLC25A17, SLC25A20, SLC25A22, SLC25A3, SLC25A38, SLC25A46,
SLC25A5, SLC25A6, SLC29A1, SLC33A1, SLC35E1, SLC38A1, SLC38A2, SLC39A11, SLC39A8, SLC41A2, SLC50A1, SLIRP, SLMAP, SLTM, SMAD5, SMARCA2, SMARCA4, SMARCA5, SMARCC1, SMC4, SMC5, SMIM7, SMURF2, SNAP29, SNAPC5,
SND1, SNHG32, SNHG6, SNHG8, SNORA21, SNORA44, SNORA51, SNORA65, SNORA67, SNORA7A, SNORD14E, SNORD22, SNORD34, SNORD35A, SNORD50B, SNORD58A, SNORD60, SNORD65, SNORD68, SNRNP200, SNRNP70, SNRPA1, SNRPD2, SNRPF, SNX27,
SOCS1, SOCS5, SOCS6, SON, SP3, SP4, SPEN, SPG11, SPG21, SPMIP4, SPOPL, SPTLC1, SREK1, SREK1IP1, SRP72, SRP9, SRRM2, SRSF1, SRSF3, SRSF5, SSB, SSBP1, SSU72, ST13, ST20,
ST3GAL5, ST3GAL6, ST8SIA4, STAG2, STAU1, STK17A, STK3, STOM, STOML2, STRBP, STRIP1, STX10, STX17, STX5, SUB1, SULT1A4, SUMO2, SURF4, SVIP, SYNCRIP, SYNE2, SYNE3, TAB2, TAF10, TAF11,
TAF1D, TAF7, TALDO1, TAP2, TAPBPL, TARS1, TARS3, TASOR2, TAX1BP1, TBC1D1, TBC1D20, TBCA, TBCD, TCEA1, TCEAL4, TCEAL9, TCERG1, TCF12, TCF3, TCF4, TDRD7, TENT4A, TENT5C, TERF1, TET1,
TET2, TEX10, TEX9, TFRC, TGOLN2, THADA, THAP12, THAP5, THOC2, THOC7, THUMPD1, TIA1, TIMM10, TIMM44, TIMP2, TIPARP, TJAP1, TJP2, TLE5, TM2D2, TM7SF2, TM9SF3, TMBIM1, TMBIM4, TMCO1,
TMED3, TMED8, TMEM109, TMEM147, TMEM14B, TMEM14C, TMEM156, TMEM167A, TMEM192, TMEM203, TMEM209, TMEM220, TMEM243, TMEM245, TMEM248, TMEM268, TMEM38B, TMEM42, TMEM50B, TMEM60, TMEM67, TMEM80, TMEM87A, TMSB10, TMT1A,
TMTC2, TMX1, TMX2, TMX3, TNFAIP2, TNFRSF11A, TNFRSF13B, TNFSF10, TNNI3K, TNPO1, TNRC6A, TNRC6B, TNS3, TOB1, TOM1L2, TOMM20, TOMM40, TOMM5, TOMM7, TOP2B, TOR3A, TOR4A, TP53, TP53INP1, TPCN2,
TPR, TPST2, TRA2B, TRAFD1, TRAPPC13, TRAPPC4, TRIAP1, TRIM25, TRIM28, TRIM39, TRIM44, TRIM5, TRIM52, TRIM66, TRIP12, TRIR, TRMT112, TRMT61A, TRPT1, TRRAP, TSC22D3, TSLIG1, TSLIG3B, TSNAX, TSPAN17,
TSPAN31, TSPYL1, TTC17, TUBA4A, TUBB4A, TUBB4B, TUBE1, TUFM, TXN, TXNDC17, U2AF2, U2SURP, UBA1, UBA5, UBA52, UBAP2, UBE2B, UBE2D2, UBE2D3, UBE2E3, UBE2H, UBE2K, UBE2R2, UBE2W, UBE3A,
UBE4B, UBL5, UBP1, UBQLN1, UBQLN2, UBR1, UBR5, UBTF, UBXN7, UCKL1, UFD1, UGCG, UGGT2, UGP2, UGT8, UHRF2, UIMC1, UQCR11, UQCRB, UQCRFS1, UQCRH, URM1, USP1, USP3, USP30,
USP32, USP33, USP34, USP38, USP4, USP47, USP53, USP6, USP7, USP8, UTRN, UXS1, UXT, VANGL1, VARS1, VAV3, VBP1, VCP, VDAC1, VDAC2, VDR, VEZF1, VPS13A, VPS13C, VPS53,
VRK3, WAC, WARS1, WAS, WASH6P, WASHC2C, WDR1, WDR3, WDR43, WDR48, WDR82, WIPI2, WSB1, XPO1, XRCC4, XRCC6, XRN1, YARS1, YBEY, YIPF3, YTHDC1, YTHDC2, YWHAE, YWHAQ, YY1,
YY1AP1, ZBED5, ZBTB10, ZBTB20, ZBTB21, ZBTB26, ZBTB35, ZBTB38, ZBTB44, ZBTB5, ZC3H4, ZC3HAV1, ZCCHC17, ZCCHC7, ZDHHC13, ZDHHC5, ZFAND1, ZFAND3, ZFAND5, ZFAS1, ZFC3H1, ZFP36, ZFR, ZHX2, ZMAT1,
ZMAT2, ZMAT3, ZMYM2, ZNF10, ZNF136, ZNF146, ZNF200, ZNF212, ZNF232, ZNF24, ZNF263, ZNF34, ZNF343, ZNF395, ZNF44, ZNF512B, ZNF567, ZNF638, ZNF654, ZNF655, ZNF672, ZNF706, ZNF71, ZNF711, ZNF766,
ZNF770, ZNF776, ZNF785, ZNF805, ZNF827, ZNF93, ZNHIT6, ZXDC, ZZEF1

Study: PMID:17023574
Link: http://genesigdb.org/genesigdb/signaturedetail.jsp?signatureId=17023574-TableS1
